Organism: Homo sapiens
Source: Harmonizome dataset DISEASES Text-mining Gene-Disease Association Evidence Scores
Set type: disease
Association: gene-disease associations from automated text-mining of biomedical literature
Measurement: association by text-mining

Genes (514):
TG, RET, CALCA, LGALS3, PAX8, PTCH1, SLC5A5, CHST14, NKX2-1, SST, SMUG1, TSHR, KRT19, TP53, CITED1, CHGA, HRAS, TPO, THRB, TPCN1, NTRK1, PTH, CALCB, CDH1, MEN1,
BRAF, FOXE1, GDNF, POMC, SSTR2, CCND1, ENO2, ERC1, PSPN, MIR221, PTEN, CCDC6, TFF3, ADAT2, PPARG, TRH, MET, KRAS, NIBAN1, NRAS, AKT1, DIO1, SDHB, ZNF135, GFRA1,
SSTR5, SDHD, MIR222, STT3A, SYP, GRP, TXNRD2, GAST, CDKN1B, VEGFC, TCIM, TIMM17A, ZNF121, ZNF20, NRTN, ARTN, SLC25A32, PCNA, TERT, SDHC, SSTR1, FN1, TIMM44, XRCC1, SLC2A1,
MIR146A, PIK3CA, EGFR, NIM1K, CD44, GPR52, ZHX2, TFG, OPTC, NT5C1B, VEGFD, KRT7, DHRS3, PDZRN4, MLNR, MRO, DUSP6, DEUP1, SMIM19, CASP3, SERPINB3, S100A4, OTUD1, CTNNB1, CEACAM4,
KTI12, ARG2, PLAU, PTPRJ, NTS, YTHDF2, TNS1, MMP2, RPIA, NCAM1, PAM, SSH3, CXCL14, TMSB10, TSHB, COXFA4L2, DOK6, DIO2, VEGFA, ESR1, FUT4, IGF1, S100A11, LYPD1, MIR183,
CDKN1A, DOCK10, HNRNPA3, SLC16A5, MTOR, PTTG1, SSH2, RASSF1, ZNF22, RXRG, NF1, GFRA3, SSTR3, SEM1, GNAS, BIRC5, NCOA4, CCKBR, ZCCHC12, GAS6, LCK, NOB1, FER1L4, CSNK1G2, SLC26A4,
MMP9, NAPSA, CRH, SYT5, GOLGA3, HOOK3, EIF4EBP3, TRAK2, CCK, PTGS2, PLK1, SFTPB, SLITRK5, NAALADL1, NOCT, BTG1, MT1X, AURKB, BCL2, LGALS1, XKR4, BSG, CCDC80, TM7SF2, CD5,
B3GAT1, SNX5, CDKN2A, PTCH2, GCG, SSTR4, TGFB1, CASR, STAT3, CREB3L2, HPGD, MUC1, DDIT3, PRDX2, ADAP1, PDPN, PAM16, DPP4, OCIAD1, CKS2, AXL, KRT20, SNAI2, KDR, SMAD4,
FGF2, ATM, SLA, SRC, RPS6KB1, HOOK2, NOTCH1, MIR197, SLC16A6, THADA, COPS5, TKTL1, CHGB, THBS1, TWIST1, ALPG, ANKRD11, TAP1, ALPP, GOLGA5, ALPL, INTS5, DCT, SLC16A2, FOS,
SLITRK6, MPZL2, TLCD3A, LIMD2, P3H2, ESR2, GAGE1, PTPRC, SPATA19, MT1G, SMS, GFRA2, SRGAP1, WWTR1, ERBB2, TAC1, HBA1, KRT8, RSPO3, CCNB1, FLRT3, PSME2, KLF17, FHIT, CEACAM6,
TAF12, DOK4, SCEL, CAPZB, TMEM11, QPCT, TNFSF10, TRIM2, MLEC, PXN, TIMP1, RB1, PGLS, ITGAV, DUSP5, PTER, TNFSF14, RASSF7, CTSB, MEMO1, HBA2, CD68, CLDN1, ADGRE5, TESC,
BAX, OGFR, CD34, EVX1, PTTG1IP, PTHLH, RASSF8, HS6ST2, ZFP36L2, SLC5A6, AXIN1, FRMD6, GAGE12I, NDRG3, NR4A1, CLDN7, ZNF331, PPM1E, CAV1, FLT4, COX4I2, SORBS2, SNAI3, MMP11, FLT1,
PGR, MCM3, YWHAB, PDCD5, CREB1, PDE1C, RASSF5, CXCL12, TGM2, MIR10A, CEACAM7, PGPEP1, CAV2, CA12, PCSK2, RHOB, NGF, CASP8, BGLAP, LGALS8, NPNT, CAMK2N1, EDNRB, C1QBP, GABRR1,
GSTT1, GSTT4, MIR346, NELL2, RPS8, GABBR2, TIMP2, GDF10, WDR1, S100A6, HNRNPD, RASSF10, INSL5, PAK5, NINJ1, GAPDH, NXT1, SERINC5, CDC73, LEMD1, IGF1R, RASIP1, AKAP9, F8, RASSF6,
GDF15, CRABP1, ENPP2, UBN1, QPRT, INS, CCND2, CEACAM1, NTRK2, ANXA2, SMAD6, THEM5, MUC15, PRKAR1B, SLC2A3, GRAP2, NDRG2, GRIN3B, ZNHIT2, CDX2, STRN, ECM1, EDNRA, SCG2, VILL,
PDPK1, RARB, TIMP3, MAPK3, ZNF197, PIDD1, MCM7, ACSBG1, ABCG2, PEBP1, LCMT2, THY1, TSPO, RNF11, ELF3, INTU, HNRNPF, SDHAF2, IAPP, CALCR, VIP, XPO5, CLDN10, RAB23, CDK5R1,
FRS2, GBP2, PRRX1, HIPK3, DNPEP, PDLIM3, KIF23, DHX15, FGF13, APOC1, YARS1, XIAP, SNAI1, ZMYM3, KTN1, P2RX7, MPP3, PRKCE, TNFAIP8, USP22, HOXB9, PIWIL2, PAPSS2, PTPRU, SEPTIN7,
CRK, CAPN5, DUOXA2, MRC2, NLN, PDLIM5, TRIM58, CXCR4, EPHB4, EPS8, IL1RAP, NDRG4, ITCH, HOXB5, RAB2A, FCGBP, CYP24A1, HGF, TP53INP1, TUBA1B, PDE6D, MARK2, CSF1, STPG1, PDE9A,
MIR31, HOXC4, KRT1, HLA-G, HOXD4, DNAJC6, DIO3, UNC5C, TRIP10, RIPK3, EMSY, CDC25B, RXRB, PDZD4, GART, NOP53, PSME3, STIP1, TPM3, LDB1, MADD, GAB1, MIB1, MIR130B, CT45A1,
FMN2, TBX4, CDC7, EIF2AK3, RNPEP, NR2F6, RBX1, CDH6, ALLC, SPP1, MPPED2, NDRG1, DUOXA1, BMPR1B, DKK4, MED1, ASCL1, IKBKB, SERPINB9, TENM1, FAP, AFM, RAP2A, UCN3, BMF,
TFF1, CX3CL1, ANOS1, EMD, ARAF, MAPK9, GNPDA1, RAMP3, ADRA1B, EPHA5, ULBP2, GRB2, FBXO9, IL2

Gene list: thyroid carcinoma
